Organism: Homo sapiens
Source: Harmonizome dataset CCLE Cell Line Gene Expression Profiles
Set type: cell line
Association: gene-cell line associations by differential expression of gene across cell lines
Measurement: gene expression by microarray

High expression (193):
HACL1, CHCHD4, DPH3, TRNT1, METTL6, IPO7, LSM3, RAD18, RBSN, CAPN7, PSMA1, TATDN2, RALBP1, SEH1L, USP47, CENPI, CCDC174, OGG1, BRK1, RAF1, MKRN2, FGD5-AS1, USP14, SEC13, TSEN2,
ARPC4, RIC8A, NR2C2, PPP2CB, JAGN1, BTBD10, THUMPD3, PTPN2, CEP192, TYMS, NDC80, EIF4G2, TIMM22, SAMD3, OXNAD1, EMC3, PSMG2, ATG7, PHF19, RBP7, TUBB6, PSMD13, EAF1, TMEM43, CAVIN2,
KIF4A, VGLL2, SFTA1P, DTYMK, TAMM41, TWSG1, LOC440028, ARL8B, AFG3L2, RPUSD3, PLAA, DNAJB6, SHC1, BRPF1, PRPS1, SPIRE1, MTMR14, CENPL, OXTR, THOC1, CAMK1, AKIP1, TSSC4, FANCD2, TEAD1,
KNSTRN, GBX2, GPKOW, MAGI2-AS3, SLC35B4, ERCC6L, MRPS25, KRTAP4-8, INCENP, SMCHD1, PBK, NIF3L1, PPP4R1, TIMM10, ZNF542P, CFLAR-AS1, NUDT2, SGO2, RNF25, TNFSF4, EBNA1BP2, LOC644656, MYL12A, ZW10, BPI,
MYOZ3, AAMP, KISS1, C11orf68, MELK, SUV39H1, MRPL17, ORMDL1, WDR12, LHFPL4, MRPL32, RPE, LOC400940, CTAGE1, TXNRD3, FGF17, ASNSD1, LINC02901, DAP3, SHE, UAP1, CCDC86, SYT9, TIAM2, ZNF23,
AURKB, DENND5A, L3MBTL4, UBE2D4, PGR, MOK, PIMREG, EMC6, CYP20A1, MAP2K3, IQSEC1, RP2, PTDSS2, CDC123, SBF2, MYL12B, WIPF3, MSRA, MS4A12, RNMT, SYDE1, BAD, ARL13B, PEA15, MED10,
VAPA, MAEA, NSUN2, RRAS2, CENPN, ZBED5, PSMB7, HRH1, UBAP2, BTD, UTS2, NSAP11, UCP1, CCDC102A, ACAT2, POLR2L, MED31, APEX2, SWAP70, SCML1, GTPBP6, METTL4, MAP7D3, SLC25A14, ACTRT3,
NAPG, C7orf25, TMEM220, TFE3, RP9, NUDT5, TCF24, BAG2, ALS2, NUDCD1, UBQLN1, SC5D, NUP98, MRPS17, SOX3, TOR1AIP2, TCEAL1, HMGN4

Low expression (135):
- HOOK2 (hook microtubule tethering protein 2)
- TDP1 (tyrosyl-DNA phosphodiesterase 1)
- EFCAB11 (EF-hand calcium binding domain 11)
- NCOA6 (nuclear receptor coactivator 6)
- EPCIP-AS1 (EPCIP antisense RNA 1)
- DAND5 (DAN domain BMP antagonist family member 5)
- HDDC3 (HD domain containing 3)
- LINC00326 (long independently transcribed non-coding RNA 326)
- CLTC-IT1
- C20orf204 (chromosome 20 open reading frame 204)
- FAM174A (family with sequence similarity 174 member A)
- POFUT1 (protein O-fucosyltransferase 1)
- TSPEAR (thrombospondin type laminin G domain and EAR repeats)
- AASDH (aminoadipate-semialdehyde dehydrogenase)
- LCN12 (lipocalin 12)
- BLTP2 (bridge-like lipid transfer protein family member 2)
- CALR3 (calreticulin 3)
- AMER1 (APC membrane recruitment protein 1)
- ZPBP2 (zona pellucida binding protein 2)
- IRGM (immunity related GTPase M)
- FAM186A (family with sequence similarity 186 member A)
- LINC00494 (long independently transcribed non-coding RNA 494)
- FAM193B (family with sequence similarity 193 member B)
- PLCXD2 (phosphatidylinositol specific phospholipase C X domain containing 2)
- CIRBP (cold inducible RNA binding protein)
- EP300 (EP300 lysine acetyltransferase)
- VPS39 (VPS39 subunit of HOPS complex)
- SGCZ (sarcoglycan zeta)
- NF1 (neurofibromin 1)
- KCNJ12 (potassium inwardly rectifying channel subfamily J member 12)
- SUZ12 (SUZ12 polycomb repressive complex 2 subunit)
- HM13 (histocompatibility minor 13)
- HARBI1 (harbinger transposase derived 1)
- SCNN1D (sodium channel epithelial 1 subunit delta)
- DHRS7B (dehydrogenase/reductase 7B)
- METTL25 (methyltransferase like 25)
- RIPPLY1 (ripply transcriptional repressor 1)
- IGSF6 (immunoglobulin superfamily member 6)
- PEX12 (peroxisomal biogenesis factor 12)
- NFAM1 (NFAT activating protein with ITAM motif 1)
- HEXIM2 (HEXIM P-TEFb complex subunit 2)
- FAM222B (family with sequence similarity 222 member B)
- FUT2 (fucosyltransferase 2 (H blood group))
- ACTMAP (actin maturation protease)
- PIGS (phosphatidylinositol glycan anchor biosynthesis class S)
- SPRN (shadow of prion protein)
- LMX1B (LIM homeobox transcription factor 1 beta)
- TUBGCP6 (tubulin gamma complex component 6)
- SLCO1A2 (solute carrier organic anion transporter family member 1A2)
- NF2 (NF2, moesin-ezrin-radixin like (MERLIN) tumor suppressor)
- FBXL20 (F-box and leucine rich repeat protein 20)
- OASL (2'-5'-oligoadenylate synthetase like)
- ALDH16A1 (aldehyde dehydrogenase 16 family member A1)
- APPBP2 (amyloid beta precursor protein binding protein 2)
- DNALI1 (dynein axonemal light intermediate chain 1)
- PAAF1 (proteasomal ATPase associated factor 1)
- IFT20 (intraflagellar transport 20)
- PRDM4 (PR/SET domain 4)
- EDEM2 (ER degradation enhancing alpha-mannosidase like protein 2)
- NECAB1 (N-terminal EF-hand calcium binding protein 1)
- KRT27 (keratin 27)
- ZNF846 (zinc finger protein 846)
- PHF12 (PHD finger protein 12)
- SMR3B (submaxillary gland androgen regulated protein 3B)
- SDF2 (stromal cell derived factor 2)
- CEACAM5 (CEA cell adhesion molecule 5)
- S1PR2 (sphingosine-1-phosphate receptor 2)
- ZSWIM3 (zinc finger SWIM-type containing 3)
- SEPTIN4 (septin 4)
- IRF2BP2 (interferon regulatory factor 2 binding protein 2)
- ACAP3 (ArfGAP with coiled-coil, ankyrin repeat and PH domains 3)
- AHCY (adenosylhomocysteinase)
- NAPSA (napsin A aspartic peptidase)
- CDC14C (cell division cycle 14C)
- SMIM5 (small integral membrane protein 5)
- PIGU (phosphatidylinositol glycan anchor biosynthesis class U)
- CHMP2A (charged multivesicular body protein 2A)
- SNAI3 (snail family transcriptional repressor 3)
- CLTC (clathrin heavy chain)
- TPO (thyroid peroxidase)
- SELP (selectin P)
- PER2 (period circadian regulator 2)
- SUPT6H (SPT6 homolog, histone chaperone and transcription elongation factor)
- LOC401320
- TYR (tyrosinase)
- RAD21-AS1 (RAD21 antisense RNA 1)
- TRPC4AP (transient receptor potential cation channel subfamily C member 4 associated protein)
- CNBD2 (cyclic nucleotide binding domain containing 2)
- LOC100128239
- PPM1D (protein phosphatase, Mg2+/Mn2+ dependent 1D)
- BPIFA4P (BPI fold containing family A member 4, pseudogene)
- PMFBP1 (polyamine modulated factor 1 binding protein 1)
- BCAS3 (BCAS3 microtubule associated cell migration factor)
- CLIC2 (CLIC family member 2)
- ADAMTS16 (ADAM metallopeptidase with thrombospondin type 1 motif 16)
- DHX40 (DEAH-box helicase 40)
- CD226 (CD226 molecule)
- ANO8 (anoctamin 8)
- CNGA3 (cyclic nucleotide gated channel subunit alpha 3)
- NUFIP2 (nuclear FMR1 interacting protein 2)
- SMG8 (SMG8 nonsense mediated mRNA decay factor)
- BDH2 (3-hydroxybutyrate dehydrogenase 2)
- LRIF1 (ligand dependent nuclear receptor interacting factor 1)
- SMARCA4 (SWI/SNF related BAF chromatin remodeling complex subunit ATPase 4)
- ULK1 (unc-51 like autophagy activating kinase 1)
- FLJ32955
- MAP2K6 (mitogen-activated protein kinase kinase 6)
- RALY (RALY heterogeneous nuclear ribonucleoprotein)
- HAND2-AS1 (HAND2 antisense RNA 1)
- LMBR1L (limb development membrane protein 1 like)
- HTRA4 (HtrA serine peptidase 4)
- VEZF1 (vascular endothelial zinc finger 1)
- LOC100131564
- KIFC2 (kinesin family member C2)
- PEG3-AS1 (PEG3 antisense RNA 1)
- OR10H2 (olfactory receptor family 10 subfamily H member 2)
- ETV2 (ETS variant transcription factor 2)
- CPNE6 (copine 6)
- MORN1 (MORN repeat containing 1)
- IFNE (interferon epsilon)
- SEMG1 (semenogelin 1)
- TAOK1 (TAO kinase 1)
- ZC3H10 (zinc finger CCCH-type containing 10)
- KANSL1 (KAT8 regulatory NSL complex subunit 1)
- SLC24A1 (solute carrier family 24 member 1)
- CHD6 (chromodomain helicase DNA binding protein 6)
- TMEM174 (transmembrane protein 174)
- IBA57 (iron-sulfur cluster assembly factor IBA57)
- ADAMTS14 (ADAM metallopeptidase with thrombospondin type 1 motif 14)
- RPS6KB1 (ribosomal protein S6 kinase B1)
- IQCF6 (IQ motif containing F6)
- PAN2 (poly(A) specific ribonuclease subunit PAN2)
- ZNF587 (zinc finger protein 587)
- ZNF224 (zinc finger protein 224)
- ADAM7 (ADAM metallopeptidase domain 7)

Set: RERFLCAI
A immortal human cell line cell that has the characteristics: Japanese lung squamous carcinoma. (Cell Line Ontology, CLO_0050027)
